# HMGB2 (high mobility group box 2)

Organism: Homo sapiens
Source: ChIP-Atlas target genes
Method: ChIP-seq peaks within 1 kb of the transcription start site, averaged over public experiments; at most 1,000 genes are listed

Genes ranked by mean peak score (1000):
ICE1, PSMD1, CACTIN, TBCK, AIMP1, COXFA4, C19orf48P, PSMG2, CEP76, STAM, NUP85, PNO1, TSN, POLR3F, DZANK1, ZNF335, UPF2, GOSR2, SLC35B1, HSPA9, VDAC2, COX7A2L, IPO13, MAPKAPK5, SEC61B,
ALG2, STAM2, NVL, ZNF576, IRGQ, DCTN1, RPL21, RBBP5, RWDD1, HADHB, HADHA, CAPRIN1, SMC2, SUPV3L1, EXOSC5, BCKDHA, DYNC1LI2, LYRM4, FARS2, VTI1B, PROSER1, NHLRC3, ZRANB2, SUDS3, PES1,
TSNAX, FARSB, NUP205, MRPS5, BLCAP, USP1, ATP5MG, EFTUD2, DNAAF19, PDAP1, BUD31, SKP1, PAK1IP1, C6orf52, NME6, SUCLG1, UFM1, EIF4ENIF1, PCBP1, REXO1, MRPS7, GGA3, DDX39B, GTF3C4, DDX31,
TMED1, VARS1, ACTR10, PI4KB, RABL2B, RPS12, TM9SF1, SRD5A1, TTC8, RPL35A, DRC9, COMMD1, CCT4, ANAPC7, SART3, ISCU, RPS23, ATP6AP1L, BAG6, AP3M1, ADK, RPS27A, CLHC1, STK36, RNF25,
XPNPEP3, ST13, SELENOF, HS2ST1, RABL2A, DPH6, NDUFA10, OSGEP, APEX1, EIF2S3, PDHX, APIP, KMT2A, ARHGAP11A-SCG5, ARHGAP11A, PSMD12, TAF9, RAD17, AK6, TMPPE, GLB1, ZNF383, RPS29, LRR1, PIN4,
GOLGA5, VCF1, MTNAP1, RABGGTB, PAXBP1, OAZ3, MRPL9, POLR2E, GORAB, RXYLT1, MRTO4, EMC1, RBKS, BABAM2, YJU2, SF3B3, COG4, CDC73, NCLN, PAF1, PCBD2, PTGES2, SEC11C, HSPE1-MOB4, HSPE1,
HSPD1, ELMOD1, METTL3, VPS50, HEPACAM2, ITGB3BP, EFCAB7, RPL7, RDH10, UBE2I, RPGRIP1L, FTO, PHIP, C7orf25, SRSF11, LRRC40, ZNF76, AXDND1, ATR, NSA2, GFM2, CNPY2, SPCS1, GLT8D1, VCPIP1,
C8orf44-SGK3, DTWD2, PRCC, USP31, ALKBH5, NRDE2, DEDD, NOTCH2NLC, TCHP, DARS2, CENPL, PEX39, CCDC88A, CCDC59, NBN, ANKLE2, NBPF1, EIF3E, TSLIG3B, SLC39A10, ZNF397, TTC21B, NOTCH2, KDM3A, MED23,
PPIP5K2, GIN1, SOX6, MAP3K12, C11orf58, GBA1, FEM1A, FLOT1, MTBP, MRPL13, STX6, GTF2H4, EIF4A2, TSNAXIP1, RANBP10, ZCWPW1, NDUFS4, MEPCE, TANK, INTS12, GSTCD, NAT10, EMC2, WDR11, WDR36,
RPL5, NOTCH2NLA, MMADHC, DDX59, POLR2J3, SUPT3H, ZNG1E, SMIM10L1, PRH1-TAS2R14, NUF2, ANKRD36C, WDPCP, NOTCH2NLB, MDH1, GATB, PDCD6IP, CHD8, IFTAP, POLG2, SSBP1, TRIQK, SNX16, TMEM267, TBC1D19, SENP1,
PFKM, LMAN2, ZCWPW2, AZI2, CHMP3, ZMPSTE24, SREK1IP1, CWC27, HBP1, SUGCT, MPLKIP, NUP54, RNF146, USP47, STK17A, TTC33, RBM7, C11orf71, SECISBP2L, HNRNPA2B1, CBX3, MNAT1, TRA2B, MTHFD2L, GLRX2,
DERL1, PTCD3, POLR1A, PEMT, VPS13B, STX18, DHX15, ZNF484, USPL1, HMGB1, KLHL20, INTS9, HMBOX1, HSPA13, RAB28, PCMTD1, LUC7L2, CFAP418, RBIS, ATL1, FAM3C, NDUFS7, COX18, CBLB, THYN1,
FMC1-LUC7L2, FMC1, ACAD8, METTL14, DCT, BAZ2B, ZDHHC6, VTI1A, SELENOT, FBXO48, APLF, UTP3, GCFC2, ZC3H6, SUPT7L, SLC4A1AP, RBM45, BET1, UGGT2, SYPL1, NELFA, RSRP1, JRKL, CSDE1, CCDC82,
SMARCAL1, PAFAH2, LDHB, RAD51AP2, ZNG1C, DNAH2, ZNG1B, ZC3H15, SCYL3, EXOSC3, GORASP2, THAP6, KATNAL2, CHMP7, RPL9, NFE2L2, LIAS, AGBL3, MTERF1, FER, THAP10, OPA1, LRRC49, C2orf69, GOLGB1,
EBAG9, DYNC1I2, TPR, ODR4, MRPL44, EIF2D, DPP8, PIH1D2, NKAPD1, TAF1D, MINDY3, BKGD, UCHL5, RO60, FNTB, SPATA17, GPATCH2, GADD45GIP1, DKK1, CENPC, MTMR9, SERPINI1, PDCD10, LARS1, ZNF35,
SRSF7, RNLS, RIC8B, ZNF518A, SVIP, RNPC3, IFRD1, DDX1, KBTBD7, GLIPR1L2, DPH5, H2BC18, FAM162A, MIX23, USP53, DPYD, SNAPC5, PPP2R2A, DBR1, VPS37A, VIPAS39, GSTA4, CNOT7, C1orf53, AHSA1,
SKAP2, CCNI, KRR1, UQCRB, NREP, JMJD1C, ZMYM4, AURKAIP1, ELMOD2, CEP15, ITPRID2, WDHD1, SOCS4, ACADM, STX17, PPIG, GDAP1, HBS1L, NDUFAF4, KLHL32, HINT3, CALM2, YTHDC1, CRH, FRA10AC1,
ZNG1F, TFAM, RAB29, HERC4, ARL6IP1, SEC62, PNISR, ORC4, MBD5, GOT2, CENPBD1P, CDK8, TMEM242, DMTF1, CALHM5, STRADA, ST7, LSM8, HLCS, MTF2, KICS2, XRN2, TOR1AIP1, SPRED1, SCOC,
TMEM41A, STXBP4, SNX12, RPL34, COX11, NUDT3, IQCB1, ING3, H1-2, EAF2, CCNC, FUS, DTD2, IFT38, SLC25A21, SCLT1, PSMA1, COMMD2, C4orf33, TYW3, SLF1, RPL22L1, RDH14, RAB11FIP2, MET,
KIAA0825, EHD3, CRYZ, CMTM6, CAPN14, TEFM, SLFN12, ZSCAN12, ZFP64, TNPO1, MCM9, IFRD2, FBXO8, CEP70, CEP44, WRN, TNPO3, PURG, ARSJ, NOAZFP, WDR35, VPS45, MRPS18C, HELQ, EEF1A1,
ACYP2, ZNF165, RGL1, POLB, PIGC, DDX60, ATP5F1E, TRIM13, OBI1, TRAK2, STRADB, XPC, OTUD7B, HEMK2, LSM3, FILIP1L, RNF141, MINPP1, MRPS14, MRPL58, FANCF, PEX7, CCDC14, ZNF322, WASHC4,
TMF1, SPEF2, KCNH1, HIF1A, FH, UBA6, DSTYK, TFB1M, NUDT4B, HSF2, PDLIM5, DDX17, CEP83, SMG7, POLR2M, MRPL1, CEP97, ZFYVE1, KITLG, ANKRD18B, ZNF549, KLHL7, KAT7, INTS6, FUT8,
WDR77, NDUFB3, MCL1, HIKESHI, FAM174A, HYCC2, COQ3, ATP5PB, TAF7, RBM26, CSRNP2, CCDC146, ADAMTSL1, SNRPD1, PTBP3, GLO1, CEP128, CCN2, ZBTB6, TBC1D32, STEAP1B, NAP1L1, IQCH, ANKRD17, AAGAB,
PSMD9, POGLUT3, PNRC2, PCNP, HPD, TMTC3, SF3A3, RIGI, COQ10B, CEP290, TRMT5, SLC38A6, PPP1R12B, DDX50, COPB1, IFT56, TMA16, NDFIP1, CRB1, ATP5F1A, TTC32, TMED5, MMAA, GTF2H2, CCDC18,
TRDMT1, TFPT, SNX14, SLX4IP, PRPF31, GTPBP10, ALG10B, RPL6, RAPGEF6, PTGS2, PSMG1, MIA3, SRSF2, MFSD11, HACD2, DLC1, CCDC150, WASHC3, ROMO1, PCBP2, ORC5, NFS1, CSTF2T, RLIG1, C10orf88,
THG1L, MRPS30, HNRNPDL, H2AC4, PIAS2, SESN1, RBBP9, TMEM106B, RIOK1, FEM1C, CAGE1, CTNNB1, ZSCAN25, ZNF548, CEP162, CDC7, RAD51AP1, H4C15, H4C14, CCDC138, FERRY3, ABCD3, SLC35A1, CNOT2, CHD1L,
UAP1, NPM1, ZBED5, RPP40, NDUFS2, FKBP3, TUT7, TPT1, SLC19A2, REXO2, NUTM2E, KCTD2, GPAM, ATP5PD, PPP1CC, MBIP, LRIF1, IRAK1BP1, FOXJ3, ZNF654, TTC23, SLC25A32, LRRC28, IFT57, DUSP12,
DCAF13, CGGBP1, CD302, CABCOCO1, ARL14EP, API5, PRKACB, BRD10, INTS7, DTL, DNAJC24, DCDC1, CREM, CLSPN, CHD1, TBK1, AP1AR, ZNF780B, RPS6, CRADD, CCDC66, ZCCHC9, DYNLT2, ERMARD, EPC1,
DEPDC1, TMEM71, SRSF1, SLC30A6, PSTK, POC5, PHF20L1, MYCT1, INTS2, ETAA1, DRAM2, CEPT1, ZNF614, PLRG1, NAE1, GTF2H2C_2, CFL2, HSPH1, ZNF638, UMPS, PPIL1, ANAPC10, ABCE1, ZNF461, ANTXR2,
ALG14, PGM1, FRG1, EFCAB13, DNAJC19, TRUB1, EXOC5, CRTC2, BLOC1S6, AP5M1, TANGO6, MOV10, GTF2IRD2B, FIP1L1, FCF1, FASTKD1, COA6, AREL1, ALDH18A1, TNFRSF19, PIAS3, MTREX, MKRN2, EID2B, DYNC2LI1,
DNM1L, DHX29, ALG9, PSMD3, PEX3, NCOA7, ZBED11, ELF2, ASXL2, ANKRD50, ADAT2, TRMO, THSD7A, SRSF4, SAXO2, PPA2, NMI, N4BP2L2, EFL1, CALCOCO1, BBS12, ATP5MC3, ANGEL2, SUMF2, RMDN1,
PAM, NDUFB6, ESD, TMEM254, SPAG16, RALGAPA1, L3HYPDH, JKAMP, ZNF391, UBE2D3, SRBD1, MTF1, LSM6, LCA5, ENSA, EIF4G2, CNTRL, CEP152, C5, ATF2, ZNF227, STXBP3, RPF1, FRMD3, ERLIN1,
BOD1, ARPC3, KBTBD3, HSDL2, FAM13A, EIF4A1, DPY19L4, DCP1B, CUL5, CDC37L1, ATP2C1, AASDHPPT, STARD13, SLC25A24, QTRT2, MRPS18B, MRPL42, MMS22L, LRP12, CCDC191, RIMOC1, ZHX1-C8orf76, ZHX1, ZFP1, STEAP1,
RSL24D1, NUP133, KDM4D, CWC15, ZNF613, ZNF221, PLSCR4, INPP4B, FANCL, IFT70A, TRAP1, SCNM1, NEK11, NDUFAF6, LYSMD1, FGF1, DYRK4, ASTE1, WASL, RUSF1, GOLIM4, ADGRL4, VAMP4, USP15, TLR4,
TATDN3, SRD5A3, RNF6, RASA1, NSL1, MBNL1, ICE2, H4C3, FAM227B, DTWD1, COPB2, ZNF326, WWOX, STAT6, SPCS3, RANGRF, METTL18, KPNA4, HMGN3, ERGIC2, FIRRM, ARPC5, ZNF687, FAABTP, TIAL1,
THBS4, SMN2, SMN1, MTX3, FRMD6, CARD8, TOE1, THAP9, STT3B, SECISBP2, SEC31A, NUP35, MUTYH, LTA4H, ZDHHC14, RMND1, PSMD14, PBLD, MCCC1, HNRNPH3, CYP2R1, CRBN, BIRC2, BBS9, DCPH1,
ANKRD36B, ZFC3H1, WDR75, WDR48, THAP2, SREK1, SCN3B, SCN11A, RUNX1T1, PLPP1, PELI1, NOL8, MTPN, MAGOHB, LUZP6, INVS, GSK3B, ERP44, CLASP2, CENPP, SERP1, NEK1, NDUFV2, MITF, GTPBP8,
EIF2A, EED, ASAH1, ZSCAN32, ZNF174, SMARCE1, LYPLAL1, MATCAP2, GBE1, DZIP3, COMMD8, CIP2A, C1orf174, BMS1, ANLN, ZNF337, TBPL1, SMIM15, PHB1, NAF1, HNRNPR, ARK2N, SACM1L, PSMC6, IQSEC3,
GNAI3, CC2D2B, AGGF1, AFG1L, WDR41, SNRPF, SLC25A12, SHOC2, RPS10-NUDT3, RPS10, RDH11, PCCA, MPHOSPH10, MCEE, MACIR, C3orf38, BBS10, BBIP1, TRMT11, PELO, NUDCD1, MTIF2, MAST4, LYSMD3, KRIT1,
ITGA1, IPO7, HNRNPH1, GABPB2, DERA, BCAP29, ANKIB1, WBP4, TOX4, SDCBP, SCN9A, RAB2B, PIGK, P4HA1, GPN3, FAM216A, EXOC1, ELF1, DCAF10, COG3, BDP1, ZNF432, TTC14, TRMT10A, SLC3A2
